# regulation of neuron maturation

Organism: Mus musculus
Source: Gene Ontology annotations
Aspect: biological process
Evidence codes: IEA electronic annotation; IGI genetic interaction; ISO sequence orthology

Any process that modulates the frequency, rate or extent of neuron maturation, the process leading to the attainment of the full functional capacity of a neuron. This process is independent of morphogenetic change.

Genes annotated directly (5):
- Mir212 (microRNA 212): acts upstream of or within, IGI with Mir132 PMID:21059906
- Mir132 (microRNA 132): acts upstream of or within, IGI with Mir212 PMID:21059906
- Rac1 (Rac family small GTPase 1): acts upstream of or within, IGI with Rac3 PMID:23258346
- Lrrk2 (leucine-rich repeat kinase 2): involved in, IEA; ISO
- Rac3 (Rac family small GTPase 3): acts upstream of or within, IGI with Rac1 PMID:23258346

Further genes annotated to more specific terms (13):
Mir133b, Ret, Opa1, Ednrb, Grip2, Map3k13, Bcl2, Gsk3b, Tbx6, Nox1, Mtor, Ngf, Bcl11a

Identifier: GO:0014041
Parent terms: is a regulation of neuron differentiation; is a regulation of cell maturation
Regulates: regulates neuron maturation
Child terms with annotated genes: positive regulation of neuron maturation (7); negative regulation of neuron maturation (6); regulation of neuron remodeling (1)
